# trh (trachealess)

Organism: Drosophila melanogaster
Source: TFLink, small-scale evidence

Targets (2):
- cad (caudal): electrophoretic mobility shift assay [REDfly]; PMID 20965965, 17207870
- btl (breathless): electrophoretic mobility shift assay [REDfly]; PMID 9374395, 20965965
